Stomach_Meireles04_42genes
Homo sapiens, GeneSigDB

Table 2. Genes differentially expressed in pair-wise comparison of gastric tissue samples

Tissue: Stomach
Study organism: Human
Platform: Custom cDNA Array
Source paper: PMID 14973074, Table21

Genes (34):
LAMC2, MMP2, CTSB, COL1A2, COL4A2, KRT19, KRT20, TYMS, FOS, NF1, LCK, XBP1, MUC6, HDGF, S100A14, TIMP3, PRPF8, PCNA, LAMA4, CASP7, BAD, TUBB, KRT7, VIM, PLS3,
KRT17, SPP1, FN1, TIMP1, CDH1, IGF1R, MYC, COL4A1, IGFBP4
